# negative regulation of cardiac muscle cell differentiation

Organism: Homo sapiens
Source: miEAA, miRPathDB GO Biological process mature

microRNAs (11):
hsa-let-7c-3p, hsa-miR-1-3p, hsa-miR-130a-3p, hsa-miR-130b-3p, hsa-miR-19a-3p, hsa-miR-19b-3p, hsa-miR-205-5p, hsa-miR-206, hsa-miR-22-3p, hsa-miR-34a-5p, hsa-miR-9-3p
